Gene list: Palmoplantar Keratosis
Species: Homo sapiens
Database: Harmonizome dataset DisGeNET Gene-Disease Associations
Description: A keratosis characterized by abnormal thickening of the palms and the soles. (Human Disease Ontology, DOID_3390)
Link: https://www.disgenet.org/browser/0/1/0/C0022596
Set type: disease
Association: gene-disease associations curated from genetic association studies
Measurement: genetic association by data aggregation from genome-wide association and other genetic association studies

Genes (39):
- AAAS (aladin WD repeat nucleoporin)
- AKT1 (AKT serine/threonine kinase 1)
- COG6 (component of oligomeric golgi complex 6)
- CTSC (cathepsin C)
- DKC1 (dyskerin pseudouridine synthase 1)
- DSG1 (desmoglein 1)
- DSP (desmoplakin)
- FERMT1 (FERM domain containing kindlin 1)
- GJA1 (gap junction protein alpha 1)
- GJB2 (gap junction protein beta 2)
- GJB6 (gap junction protein beta 6)
- HPGD (15-hydroxyprostaglandin dehydrogenase)
- HRAS (HRas proto-oncogene, GTPase)
- KDSR (3-ketodihydrosphingosine reductase)
- KRT1 (keratin 1)
- KRT10 (keratin 10)
- KRT14 (keratin 14)
- KRT16 (keratin 16)
- KRT17 (keratin 17)
- KRT5 (keratin 5)
- KRT6A (keratin 6A)
- KRT83 (keratin 83)
- KRT9 (keratin 9)
- MBTPS2 (membrane bound transcription factor peptidase, site 2)
- NECTIN1 (nectin cell adhesion molecule 1)
- PIGL (phosphatidylinositol glycan anchor biosynthesis class L)
- PIK3CA (phosphatidylinositol-4,5-bisphosphate 3-kinase catalytic subunit alpha)
- PKP1 (plakophilin 1)
- PLEC (plectin)
- PTEN (phosphatase and tensin homolog)
- RARA (retinoic acid receptor alpha)
- RSPO1 (R-spondin 1)
- SDR9C7 (short chain dehydrogenase/reductase family 9C member 7)
- SERPINB7 (serpin family B member 7)
- SLURP1 (secreted LY6/PLAUR domain containing 1)
- SNAP29 (synaptosome associated protein 29)
- TAT (tyrosine aminotransferase)
- TERT (telomerase reverse transcriptase)
- TGM1 (transglutaminase 1)
